mitochondrion targeting sequence binding (GO:0030943)
Homo sapiens, miEAA, GO Annotations indirect mature

microRNAs (108):
hsa-miR-431-5p, hsa-miR-122-5p, hsa-miR-3135b, hsa-miR-1193, hsa-miR-1207-5p, hsa-miR-193a-5p, hsa-miR-20a-5p, hsa-miR-2392, hsa-miR-3167, hsa-miR-4433a-5p, hsa-miR-3689a-3p, hsa-miR-548h-3p, hsa-miR-3185, hsa-miR-7160-5p, hsa-miR-599, hsa-miR-1233-3p, hsa-miR-5197-3p, hsa-miR-764, hsa-miR-1260b, hsa-miR-605-3p, hsa-miR-155-5p, hsa-miR-1915-5p, hsa-miR-183-5p, hsa-miR-4763-3p, hsa-miR-4736,
hsa-miR-3915, hsa-miR-4524b-3p, hsa-miR-1290, hsa-miR-30b-3p, hsa-miR-4523, hsa-miR-7704, hsa-miR-4728-5p, hsa-miR-18b-5p, hsa-miR-1233-5p, hsa-miR-548d-3p, hsa-miR-6780a-5p, hsa-miR-628-5p, hsa-miR-6841-3p, hsa-miR-502-5p, hsa-miR-6785-5p, hsa-miR-503-5p, hsa-miR-5186, hsa-miR-224-5p, hsa-miR-889-3p, hsa-miR-93-3p, hsa-miR-4436b-3p, hsa-miR-143-5p, hsa-miR-3658, hsa-miR-148b-3p, hsa-miR-5197-5p,
hsa-miR-876-5p, hsa-miR-4273, hsa-miR-504-3p, hsa-miR-6879-5p, hsa-miR-149-3p, hsa-miR-668-3p, hsa-miR-548z, hsa-miR-18a-5p, hsa-miR-7106-5p, hsa-miR-4303, hsa-miR-548ay-3p, hsa-miR-6751-3p, hsa-miR-580-5p, hsa-miR-548bb-3p, hsa-miR-3689b-3p, hsa-miR-4632-5p, hsa-miR-8056, hsa-miR-670-3p, hsa-miR-548at-3p, hsa-miR-1199-5p, hsa-miR-8077, hsa-miR-3161, hsa-miR-3165, hsa-miR-4663, hsa-miR-1224-3p,
hsa-miR-6779-5p, hsa-miR-6799-5p, hsa-miR-483-5p, hsa-miR-1273h-5p, hsa-miR-221-3p, hsa-miR-3928-3p, hsa-miR-615-5p, hsa-miR-7151-5p, hsa-miR-548ac, hsa-miR-3689c, hsa-miR-3652, hsa-miR-1245b-3p, hsa-miR-7150, hsa-miR-5693, hsa-miR-1225-3p, hsa-miR-6735-5p, hsa-miR-331-3p, hsa-miR-3665, hsa-miR-4735-3p, hsa-miR-6883-5p, hsa-miR-4430, hsa-miR-6894-5p, hsa-miR-6890-5p, hsa-miR-1260a, hsa-miR-7843-5p,
hsa-miR-3124-3p, hsa-miR-5698, hsa-miR-3605-5p, hsa-miR-6778-5p, hsa-miR-580-3p, hsa-let-7d-5p, hsa-miR-342-3p, hsa-miR-6499-3p
